# osteopetrosis

Organism: Homo sapiens
Source: Harmonizome dataset GeneRIF Biological Term Annotations
Set type: biological term
Association: gene-biological term associations from literature-supported statements describing functions of genes
Measurement: association by literature curation

An osteosclerosis that has_material_basis_in lack of bone resorption which results_in abnormally hard and brittle bones. (Human Disease Ontology, DOID_13533)

Genes (16):
TNFSF11 PLEK ITGB3 PLEKHM1 TNFRSF11A VAV3 LRP5 MSX1 CLCN7 SNX10 TCIRG1 CTSK OSTM1 ACP5 CSF1 SRC
